PPT2 (Saccharomyces cerevisiae): relations recorded in curated interaction databases

PPT2 interacts with CCR4 (BioGRID) [PMID 29158339].